Organism: Homo sapiens
Source: Harmonizome dataset DisGeNET Gene-Disease Associations
Set type: disease
Association: gene-disease associations curated from genetic association studies
Measurement: genetic association by data aggregation from genome-wide association and other genetic association studies

Genes (8):
ACE, AGT, AGTR1, DHCR7, EBF3, HAAO, PAX2, REN

Gene set: Allanson Pantzar Mcleod Syndrome
Link: https://www.disgenet.org/browser/0/1/0/C0266313
